Organism: Danio rerio
Source: Alliance of Genome Resources disease annotations
Evidence codes: IEA electronic annotation

Associated genes (1):
- gdf5 (growth differentiation factor 5): implicated via orthology, IEA based on GDF5 (Hsa)

Disease: multiple synostoses syndrome 2
A multiple synostoses syndrome that is characterized by progressive joint fusions of the fingers, wrists, ankles, and cervical spine; characteristic facies, including a broad hemicylindrical nose; and progressive conductive hearing loss and that has material basis in heterozygous mutation in the GDF5 gene on chromosome 20q11.
Identifier: DOID:0081318
Synonyms: SYNS2
Parent terms: is a multiple synostoses syndrome
